ICD10:Q772
Homo sapiens, DISEASES (Jensen lab), knowledge channel; confidence from 1 to 5

Genes annotated directly: confidence 5, MedlinePlus (11):
CEP120 CSPP1 IFT172 WDR19 DYNC2I2 DYNC2H1 TTC21B WDR35 DYNC2I1 IFT140 IFT80
